# Qbc-snares (QBC-SNARE)

Organism: Drosophila melanogaster
Source: FlyBase gene groups

Members (3):
- Snap24 (Synaptosomal-associated protein 24kDa)
- Snap25 (Synaptosomal-associated protein 25kDa)
- Snap29 (Synaptosomal-associated protein 29kDa)

Identifier: FBgg0000168
Parent terms: subgroup of Q-snares (Q-SNARE)
